# PMC4212479 F1

Organism: Homo sapiens
Source: Enrichr library PFOCR Pathways 2023
Set type: genes read from a pathway figure of a published paper
Resource: https://pfocr.wikipathways.org/

Genes (10):
- SMS-PS
- CERS5 (ceramide synthase 5)
- CERS3 (ceramide synthase 3)
- CBS (cystathionine beta-synthase)
- CERS6 (ceramide synthase 6)
- SMS (spermine synthase)
- CERS4 (ceramide synthase 4)
- CERS2 (ceramide synthase 2)
- DES (desmin)
- CERK (ceramide kinase)

Study: PMC4212479
